# PID_FOXO_PATHWAY

Organism: Rattus norvegicus
Source: MSigDB C2, Enrichment Map gene sets
Note: members projected from human orthologs

Genes (46):
- Akt1 (AKT serine/threonine kinase 1)
- Bcl2l11 (Bcl2-like 11)
- Bcl6 (BCL6, transcription repressor)
- Cat (catalase)
- Ccnb1 (cyclin B1)
- Cdk2 (cyclin dependent kinase 2)
- Cdkn1b (cyclin-dependent kinase inhibitor 1B)
- Chuk (component of inhibitor of nuclear factor kappa B kinase complex)
- Crebbp (CREB binding lysine acetyltransferase)
- Csnk1a1 (casein kinase 1, alpha 1)
- Csnk1d (casein kinase 1, delta)
- Csnk1e (casein kinase 1, epsilon)
- Csnk1g1 (casein kinase 1, gamma 1)
- Csnk1g2 (casein kinase 1, gamma 2)
- Csnk1g3 (casein kinase 1, gamma 3)
- Ctnnb1 (catenin beta 1)
- Faslg (Fas ligand)
- Fbxo32 (F-box protein 32)
- Foxo1 (forkhead box O1)
- Foxo3 (forkhead box O3)
- Foxo4 (forkhead box O4)
- G6pc1 (glucose-6-phosphatase catalytic subunit 1)
- Gadd45a (growth arrest and DNA-damage-inducible, alpha)
- Ikbkb (inhibitor of nuclear factor kappa B kinase subunit beta)
- Mapk10 (mitogen activated protein kinase 10)
- Mapk8 (mitogen-activated protein kinase 8)
- Mapk9 (mitogen-activated protein kinase 9)
- Mst1 (macrophage stimulating 1)
- Plk1 (polo-like kinase 1)
- Rala (RAS like proto-oncogene A)
- Ralb (RAS like proto-oncogene B)
- Ran (RAN, member RAS oncogene family)
- Rbl2 (RB transcriptional corepressor like 2)
- Sfn (stratifin)
- Sgk1 (serum/glucocorticoid regulated kinase 1)
- Sirt1 (sirtuin 1)
- Skp2 (S-phase kinase associated protein 2)
- Sod2 (superoxide dismutase 2)
- Usp7 (ubiquitin specific peptidase 7)
- Xpo1 (exportin 1)
- Ywhab (tyrosine 3-monooxygenase/tryptophan 5-monooxygenase activation protein, beta)
- Ywhae (tyrosine 3-monooxygenase/tryptophan 5-monooxygenase activation protein, epsilon)
- Ywhag (tyrosine 3-monooxygenase/tryptophan 5-monooxygenase activation protein, gamma)
- Ywhah (tyrosine 3-monooxygenase/tryptophan 5-monooxygenase activation protein, eta)
- Ywhaz (tyrosine 3-monooxygenase/tryptophan 5-monooxygenase activation protein, zeta)
- Zfand5 (zinc finger AN1-type containing 5)
